# Budding And Maturation Of HIV Virion R-HSA-162588

Organism: Homo sapiens
Source: Enrichr library Reactome 2022
Set type: genes taking part in a curated pathway
Resource: https://reactome.org/download-data

Genes (29):
CHMP2A, CHMP2B, CHMP4B, CHMP4C, CHMP5, CHMP6, CHMP7, LOC124904439, MVB12A, MVB12B, NEDD4L, PDCD6IP, PPIA, RNF103-CHMP3, RPS27A, SGIP1, TSG101, UBA52, UBAP1, UBB, UBC, VPS28, VPS37A, VPS37B, VPS37C,
VPS37D, VPS4A, VPS4B, VTA1
